# G protein-coupled photoreceptor activity

Organism: Danio rerio
Source: Gene Ontology annotations
Aspect: molecular function
Evidence codes: IBA biological aspect of ancestor; IDA direct assay; ISS sequence or structural similarity

Combining with incidental electromagnetic radiation, particularly visible light, and transmitting the signal across the membrane by activating an associated G-protein; promotes the exchange of GDP for GTP on the alpha subunit of a heterotrimeric G-protein complex.

Genes annotated directly (2):
- rho (rhodopsin): enables, IDA PMID:21416149; IBA
- opn4a (opsin 4a (melanopsin)): enables, IBA; ISS PMID:16856781

Genes annotated directly: enables, IBA (9):
opn1mw1, opn4.1, opn1mw2, tmtopsb, opn1sw2, opn1lw2, opn1mw4, opn1mw3, opn1lw1

Identifier: GO:0008020
Synonyms: G protein coupled photoreceptor activity; G-protein coupled photoreceptor activity; photoreceptor activity, G-protein coupled
Parent terms: is a G protein-coupled receptor activity; is a photoreceptor activity
